Transcription factor: ZSCAN26 (zinc finger and SCAN domain containing 26)
Species: Homo sapiens
Database: ChEA3 tissue library, hematopoietic
Content: genes co-expressed with the factor in samples of this tissue

Co-expressed genes (300):
TRAJ31, TRAV38-1, TRAV14DV4, OSBPL9P2, RP11-139E19.2, TRBV12-4, LSP1P3, OR2A12, UBE2V1P9, RCAN2, RP11-379K17.5, RP11-157B13.1, RP11-157B13.14, MLLT10, OLFM5P, KATNBL1P5, PDIA3P2, SNX19P2, RP11-111K18.1, PALD1, RP11-1217F2.1, PLEKHA3P1, FBXO38, RP11-2A1.1, TRAJ49,
TRGV9, AGAP13P, RP11-609L3.1, RP11-420B22.2, RP11-407P15.2, AQP7P5, AQP7P2, AQP7P1, RP11-151G12.2, POLH, RP11-493E3.1, MTCO1P46, RP11-330L19.1, PPP1R12BP2, OSBPL9, AC020550.7, IL32, FAM169A, CTC-505O3.1, SEPTIN7P1, CTD-3018O17.6, IPMKP1, SNX19P3, TIFA, BATF,
GLMP, BCRP7, SCRN3, POU3F1, RP5-874C20.8, MBIP, MTND1P11, FN3KRP, FP325317.1, HOOK3, PYDC2, SGF29, SETD1B, NBPF8, GPCPD1, ERCC6L2, TRIM38, BNIP3P39, RP5-1189B24.1, ZNF17, ATP9A, RP11-100N3.2, CTC-523E23.9, CREM, KATNBL1P3,
HDIP1, GPR137, FEN1P1, RP11-397D21.1, MROH3P, AC114737.3, CHIC1, MTND2P22, GZMH, XCL2, FAM13C, AQP7, ZNF783, TMT1B, RP3-467N11.2, RPL7P60, DGKA, ZNF209P, FAM74A4, AC037459.4, ASCC1, RP11-428P16.2, FDPSP2, CTC-454I21.3, RP11-739N20.3,
SNTB1, CNN2P7, RP11-953B20.2, UBE2Q2P16, ZNF596, RNY4P13, RPL7P32, RP9P, RPL12P17, YPEL5P3, RAET1G, GDPD5, H3-5, FDPSP7, SETP12, GKAP1, GOLGA7B, HNRNPCL1, RP11-15B24.5, WDR13, RP11-829H16.2, HLCS, KRABD5, PWWP2A, ZCCHC2,
MYL6P1, ABHD17AP1, MTND2P17, XCL1, UMAD1, RP11-32B5.1, HNRNPCP4, SYNM, NOP56P2, AC055733.1, LRRC42, RP4-800G7.2, AC023271.1, CDC42SE2, KAT6B, CREBRF, CNOT2, CCDC200, MTND2P23, AC024082.4, RP11-51C14.1, CTD-2525I3.8, MTND2P21, AC087499.5, RP11-45H22.1,
RPS26P13, CTC-398G3.2, OR7E7P, FOXI2, CYCSP12, IL18R1, RP11-331F4.1, RP11-557B9.1, BMPR2, MICU2, TTC16, ZNF679, GDPD2, RPL7P45, SOCS5P4, CACNB4, RP3-455J7.3, EIF4HP1, RP11-134E15.2, KARS1P3, RPS15AP10, ABHD16A, ATP1A2, MSH5-SAPCD1, ARHGEF37,
EEF1A1P8, GPRASP3, XRCC6P5, ARHGAP42P3, TXNL4B, PCMTD2, MRPL40, NDUFA5P10, RPL18P10, PSMB3P2, KRAS, CTNND2, RP11-106M7.4, AC004381.8, PHB1P15, MMP23B, RB1CC1, RP11-77I22.4, RP11-665E10.3, LITAF, PKIG, IGSF22, ZNF678, TMEM143, GLRXP3,
HLA-DMB, DRAXIN, RPS11P7, HMGN4, RPL7P52, RP11-79E3.1, OLA1P2, IGBP1P3, DDHD1, SPRY3, SPDYE10, EEF1A1P4, SEC31A, PAK5, RPL3P3, EPG5, CWC22, UBE2J1, MAP3K2, IL17F, IL6ST, COX4I1P1, RNF103, AC006033.22, MTND2P26,
MAP4K5, PHB1P1, HNRNPA1P22, RP11-629F19.1, DDX60, HLA-G, RP11-162A23.5, CD3D, RPS26P28, PON1, BEND4, TRAC, ZSWIM9, FGF22, RAX2, RP11-39H3.1, RP11-810O3.2, AC063976.7, JTBP1, GABRA1, HNRNPA1P11, NHEJ1, RP11-1223D19.5, HNRNPH1, EEF1A1P10,
RP11-389C8.1, RP11-1029M24.1, RP11-3L10.3, ICE2, EEF1A1P19, ARMH2, PCDH8, PRXL2C, EEF1A1P16, GARIN2, CDK16, CTA-253N17.1, LINC00431, SERTAD1, CTD-2616J11.11, RP11-640N20.5, DHX35, EEF1A1P9, SORBS2, PHAX, C10orf143, RP11-15J10.8, AC005251.3, TSEN2, RP11-1023L17.1,
C12orf75, FAM161B, TTC39B, CEP70, AC009245.3, RPL17P1, RPL3P7, ALG2, SLC25A38, NDUFAF4, FCF1P5, RAB2A, AC008074.1, WFDC12, HNRNPA1P20, METTL2A, RPS26P15, KRTAP3-1, RP11-193H5.8, RP4-775C13.1, KPNA3, RRAGD, RP11-58E21.1, RP11-175B9.3, GLYATL1P1
